endocardial cushion cell fate commitment (GO:0061445)
Homo sapiens, miEAA, GO Annotations indirect mature

microRNAs (32):
hsa-let-7b-5p, hsa-miR-1207-3p, hsa-miR-130a-3p, hsa-miR-130b-3p, hsa-miR-148a-3p, hsa-miR-148b-3p, hsa-miR-186-5p, hsa-miR-197-3p, hsa-miR-1972, hsa-miR-19b-3p, hsa-miR-26a-5p, hsa-miR-301a-3p, hsa-miR-301b-3p, hsa-miR-3133, hsa-miR-335-5p, hsa-miR-338-3p, hsa-miR-365a-3p, hsa-miR-3666, hsa-miR-384, hsa-miR-4295, hsa-miR-4310, hsa-miR-454-3p, hsa-miR-4638-3p, hsa-miR-4650-5p, hsa-miR-4671-3p,
hsa-miR-5197-3p, hsa-miR-5571-3p, hsa-miR-6080, hsa-miR-7157-5p, hsa-miR-7975, hsa-miR-7977, hsa-miR-95-5p
